Organism: Canis lupus familiaris
Source: Gene Ontology annotations
Aspect: biological process
Evidence codes: IEA electronic annotation

Genes annotated directly (1):
- SYCP1 (synaptonemal complex protein 1): involved in, IEA

GO term: lateral element assembly
The cell cycle process in which lateral elements are formed. Axial elements form a proteinaceous core between the two sister chromatids of each chromosome; the two axial elements then connect along their entire lengths by fine fibers known as transverse filaments, forming the lateral elements.
Identifier: GO:0051878
Parent terms: is a cellular component assembly; is a meiotic cell cycle process; part of synaptonemal complex assembly
